IMID-4F hydrochloride
Homo sapiens, Probes & Drugs

Targets (7):
- CHRM1 (cholinergic receptor muscarinic 1): biochemical pActivity 5.22
- CYP2C9 (cytochrome P450 family 2 subfamily C member 9): biochemical pActivity 4.4
- CYP2D6 (cytochrome P450 family 2 subfamily D member 6 (gene/pseudogene)): biochemical pActivity 5.9
- LEF: biochemical pActivity 5.0
- LMNA (lamin A/C): biochemical pActivity 4.7
- PMP22 (peripheral myelin protein 22): biochemical pActivity 4.02
- TSHR (thyroid stimulating hormone receptor): biochemical pActivity 6.2
